GO term: kinesin II complex
Species: Macaca mulatta
Database: Gene Ontology annotations
Description: A complex consisting of two distinct motor subunits that form a heterodimer complexed with a third non-motor accessory subunit, the kinesin associated protein or KAP; the KIF3 heterodimer interacts via its C-terminal portion with KAP, which is thought to regulate the binding of the motor to cargo membranes.
Identifier: GO:0016939
Parent terms: is a kinesin complex
Aspect: cellular component
Evidence codes: IBA biological aspect of ancestor; IEA electronic annotation

Genes annotated directly (3):
- KIF3A (kinesin family member 3A): part of, IEA
- KIF3B (kinesin family member 3B): part of, IEA
- KIFAP3 (kinesin associated protein 3): part of, IEA; IBA
